# PD082610

Organism: Homo sapiens
Source: Probes & Drugs

Targets (5):
- ABL1 (ABL proto-oncogene 1, non-receptor tyrosine kinase): biochemical pActivity 5.47
- CDK1 (cyclin dependent kinase 1): biochemical pActivity 5.37
- EGFR (epidermal growth factor receptor): biochemical pActivity 8.1; cellular pActivity 6.1
- PRKCA (protein kinase C alpha): biochemical pActivity 5.33
- SRC (SRC proto-oncogene, non-receptor tyrosine kinase): biochemical pActivity 5.11
